Organism: Escherichia coli K-12
Source: Gene Ontology annotations
Aspect: biological process
Evidence codes: IBA biological aspect of ancestor; IDA direct assay; IEA electronic annotation

Genes annotated directly (8):
- phnC (phosphonate/phosphate ABC transporter ATP binding subunit): involved in, IEA
- phnD (phosphonate/phosphate ABC transporter periplasmic binding protein): involved in, IEA
- phnG (carbon-phosphorus lyase core complex subunit PhnG): involved in, IDA PMID:22089136; IEA
- phnH (carbon-phosphorus lyase core complex subunit PhnH): involved in, IDA PMID:22089136
- phnI (carbon-phosphorus lyase core complex subunit PhnI): involved in, IDA PMID:22089136
- phnJ (carbon-phosphorus lyase core complex subunit PhnJ): involved in, IDA PMID:22089136
- phnK (carbon-phosphorus lyase ATP-binding protein PhnK): involved in, IDA PMID:22089136
- phnL (carbon-phosphorus lyase ATP-binding protein PhnL): involved in, IDA PMID:22089136; IBA

Complexes and other annotated entities (1):
- PhnGHIJKL complex: involved in, IDA PMID:22089136

GO term: organic phosphonate transport
The directed movement of phosphonates into, out of or within a cell, or between cells, by means of some agent such as a transporter or pore. A phosphonate is any salt, anion, or ester of phosphonic acid (HPO(OH)2).
Identifier: GO:0015716
Parent terms: is a inorganic anion transport
